Set: HP_RECURRENT_LOWER_RESPIRATORY_TRACT_INFECTIONS
Species: Homo sapiens
Database: MSigDB 2026.2.Hs, Human Phenotype Ontology
Description: Recurrent lower respiratory tract infections. An increased susceptibility to lower respiratory tract infections as manifested by a history of recurrent lower respiratory tract infections. [https://orcid.org/0000-0002-0736-9199]
Exact source: HP:0002783

Members (279):
AASS ADA AGR2 AICDA ALB ALG12 ALMS1 AP3B1 ARHGEF1 ARPC1B ATM B3GALT6 BLNK BORCS8 BTK C1QB C3 CARD10 CARMIL2 CAVIN1 CBLB CCDC39 CCDC40 CD19 CD247
CD27 CD3D CD3E CD40LG CD55 CD79A CD79B CDKL5 CEACAM3 CEACAM6 CEBPE CFAP221 CFAP410 CFAP54 CFTR CIITA CILK1 CLCA4 CLPB CLXN COL11A2 COL13A1 COL5A1 COL6A1 COL6A2
COLQ COPZ1 CORO1A CR2 CTCF CTLA4 CXCR4 CYBA CYBB CYBC1 DAW1 DCLRE1C DCTN4 DDR2 DIP2B DNAAF1 DNAAF4 DNAH11 DNAI1 DNAJB13 DOCK11 DOCK2 DOCK8 DOT1L DPP9
DRC1 DRC4 DST DZIP1L EDNRA EFEMP2 EGFR ELFN1 ERCC6 EXTL3 FBLN5 FBXW7 FCGR2A FCHO1 FCN3 FLT3LG FMO3 FOXJ1 FOXN1 FUT8 G6PC3 GALNS GCLC GEMIN4 GLI3
GNPTAB GORAB GSTM3 HFE HMOX1 HYDIN HYOU1 ICOS ICOSLG IDH1 IDS IFIH1 IFT56 IGBP1 IGHG2 IGHM IGKC IGLL1 IKBKG IKZF2 IL10RB IL17RA IL21R IL2RG IL6ST
IL7R INPP4A IRF1 IRF4 ITPR3 JAK3 KCNJ6 KCNN4 KPTN LAMA2 LAMB2 LAT LCK LDB3 LEP LIG1 LMNB1 LRBA LRRC56 LTBP1 LTBP4 MAGT1 MALT1 MAN2B2 MAP3K14
MASP2 MDFIC MED25 MEGF10 MGAT2 MGP MIF MOCS3 MRAP MTHFD1 MYSM1 NBN NCF1 NCF2 NDC1 NDUFC2 NFE2L2 NFKB1 NFKB2 NHEJ1 NKX2-1 NME5 NUP214 ODAD1 ODAD2
ODAD4 OFD1 ORC6 PEPD PGM3 PIK3CD PIK3R1 PKHD1 PKP1 PLD4 PLOD1 PNP POLA1 POLD1 POLD3 POLE PRKCD PRKDC PSMD12 PTCRA PURA PYROXD1 RAC1 RAC2 RAG1
RAG2 RASGRP1 RELB RFT1 RFX5 RFX7 RFXANK RFXAP RNF125 RNF168 RNU4-2 RNU4ATAC RNU6ATAC RPGR SASH3 SATB1 SCNN1A SCNN1B SCNN1G SEC61A1 SERPINA1 SERPINH1 SETBP1 SFTPC SGSM3
SIAH1 SLC11A1 SLC19A1 SLC26A9 SLC35C1 SLC4A10 SLC6A14 SLC9A3 SMARCA2 SMARCD2 SMPD1 SOX9 SPINK5 SREBF1 STAT3 STAT5B STIM1 STK36 STK4 STX1A STX3 TAFAZZIN TAP1 TBCD TBX1
TCF3 TGFB1 TM2D3 TMEM63B TNFRSF11A TNFRSF13B TNFRSF13C TNFRSF9 TONSL TOP2B TPP2 TRAF3 TRIM37 UNC119 UNG USB1 USP26 USP9X VARS1 VPS33A WAS WDR1 WDR19 WDR35 ZAP70
ZBTB7A ZNF341 ZNF668 ZNFX1
